TG(18:1(9Z)/22:6(4Z,7Z,10Z,13Z,16Z,19Z)/22:5(7Z,10Z,13Z,16Z,19Z))
Homo sapiens, Harmonizome dataset HMDB Metabolites of Enzymes

Link: http://www.hmdb.ca/metabolites/HMDB50278
Set type: metabolite
Association: protein-metabolite associations by manual literature curation
Measurement: association by literature curation

Genes (34):
APOA1, APOA4, APOA5, APOB, APOC3, APOE, CD36, CEL, CES1, CETP, CPT1A, CPT1B, CPT2, DGAT1, DGAT2, LIPA, LIPC, LIPE, LIPF, LIPG, LPL, MGLL, MOGAT1, MOGAT2, MOGAT3,
MTTP, P4HB, PLB1, PNLIP, PNLIPRP1, PNLIPRP2, PNPLA3, PNPLA4, SLC27A1
